U2-type precatalytic spliceosome
Schizosaccharomyces pombe, Gene Ontology annotations

A spliceosomal complex that is formed by the recruitment of the preassembled U4/U6.U5 tri-snRNP to the prespliceosome. Although all 5 snRNPs are present, the precatalytic spliceosome is catalytically inactive. The precatalytic spliceosome includes many proteins in addition to those found in the U1, U2 and U4/U6.U5 snRNPs.

Identifier: GO:0071005
Synonyms: major precatalytic spliceosome
Parent terms: is a U2-type spliceosomal complex; is a precatalytic spliceosome
Aspect: cellular component
Evidence codes: ISO sequence orthology

Genes annotated directly (1):
- wbp4 (WW domain-binding protein 4): part of, ISO
